Organism: Homo sapiens
Source: Human Phenotype Ontology gene annotations

Genes with this phenotype in their diseases (2):
- KLF1 (KLF transcription factor 1): congenital dyserythropoietic anemia type IVb (OMIM:620969, 2/2)
- SLC4A1 (solute carrier family 4 member 1 (Diego blood group)): Southeast Asian ovalocytosis (ORPHA:98868, frequent)

Phenotype: Polychromasia
Increased variation in the color of the erythrocytes (red blood cells), including pale red, normal or dark colors, indicating a highly variable hemoglobin concentration. Typically this indicates the release of immature erythrocytes in states of anemia.
Identifier: HP:0034609
Synonyms: Polychromasia on peripheral blood smear
Parent terms: is a Abnormal reticulocyte morphology
